Kinase: RET (ret proto-oncogene)
Species: Homo sapiens
Database: KEA3, HIPPIE library
Content: binding partners from HIPPIE

Interacting proteins (78):
AIP, AKAP5, BAG6, BCAR1, CASP3, CBL, CBLB, CBLC, CRK, CTNND1, DOK1, DOK2, DOK3, DOK4, DOK5, DOK6, DUSP26, EGFR, EPN1, EPN2, FBXO7, FRS2, GAB1, GAS1, GDNF,
GFRA1, GRB10, GRB2, GRB7, HNRNPD, HSP90AA1, ICE2, IKBKG, ITCH, KRAS, KYNU, LRRK1, MAPK1, MAPK14, MAPK3, MAPK8, MCRS1, NEDD4, NEDD4L, NF1, NOTCH3, NRTN, NTRK1, PDLIM7, PIK3R1,
PKM, PLCG1, PRKAR2A, PTK2, PTPN11, PTPRF, PTPRJ, PTPRR, RASA1, RET, SGTB, SH3GL1, SH3GL3, SH3GLB1, SHANK2, SHC1, SHC2, SHC3, SMURF2, SORT1, SOS1, SRC, STAT1, STAT3, SYNCRIP,
TRAF6, TXNL4A, ZCCHC8
